microRNA set: LRP11
Species: Homo sapiens
Database: miEAA, miRTarBase mature

microRNAs (3):
- hsa-miR-122-5p
- hsa-miR-425-5p
- hsa-miR-455-3p
